# PMC7797406-13691 2020 Article 449.nxml--MITF MITF

Organism: Homo sapiens
Source: Enrichr library Rummagene transcription factors
Set type: gene sets mined from supplementary tables of open-access papers
Resource: https://rummagene.com/

Genes (11):
MLH1, MLH3, MRE11, MSH2, MSH3, MSH6, MUTYH, NBN, NF1, NF2, PALB2

Study: PMC7797406
